# Golgi to vacuole transport

Organism: Candida parapsilosis CDC317
Source: Gene Ontology annotations
Aspect: biological process
Evidence codes: IEA electronic annotation

The directed movement of substances from the Golgi to the vacuole.

Genes annotated directly (2):
- BUD7 (exomer complex subunit): acts upstream of or within, IEA
- PEP1 (type I sorting receptor): acts upstream of or within, IEA

Identifier: GO:0006896
Synonyms: Golgi to vacuole vesicle-mediated transport
Parent terms: is a post-Golgi vesicle-mediated transport; is a vacuolar transport
